NAC019 (AT1G52890)
Arabidopsis thaliana, AGRIS AtRegNet

Confirmed direct targets, activated, PMID 15319476 (1):
- ERD2
